transcription elongation factor complex
Homo sapiens, Gene Ontology annotations

Any protein complex that interacts with RNA polymerase II to increase (positive transcription elongation factor) or reduce (negative transcription elongation factor) the rate of transcription elongation.

Identifier: GO:0008023
Parent terms: is a nuclear protein-containing complex; part of nucleoplasm
Child terms with annotated genes: cyclin/CDK positive transcription elongation factor complex (8); Cdc73/Paf1 complex (7); NELF complex (4); DSIF complex (2); super elongation complex (5); FACT complex (4); elongin complex (5)
Aspect: cellular component
Evidence codes: IBA biological aspect of ancestor; IDA direct assay; IEA electronic annotation; IMP mutant phenotype; NAS non-traceable author statement; TAS traceable author statement

Genes annotated directly (23):
- ELP4 (elongator acetyltransferase complex subunit 4): part of, IDA PMID:11818576
- NUFIP1 (nuclear FMR1 interacting protein 1): part of, IDA PMID:15107825
- ZC3H8 (zinc finger CCCH-type containing 8): part of, IDA PMID:23932780; NAS PMID:23932780
- SUPT16H (SPT16 homolog, facilitates chromatin remodeling subunit): part of, IEA
- MLLT1 (MLLT1 super elongation complex subunit): part of, IDA PMID:22195968; IBA; IEA
- AFF4 (ALF transcription elongation factor 4): part of, IDA PMID:22195968
- WHR1 (winged helix repair factor 1): part of, IDA PMID:39547223; IDA PMID:39547228; IDA PMID:39547229
- TCEA2 (transcription elongation factor A2): part of, NAS PMID:8566795
- ELP2 (elongator acetyltransferase complex subunit 2): part of, IDA PMID:11714725
- ELL3 (elongation factor for RNA polymerase II 3): part of, NAS PMID:10882741; IDA PMID:22195968; NAS PMID:23932780; IEA; 1 more
- ICE2 (interactor of little elongation complex ELL subunit 2): part of, IMP PMID:22195968; IDA PMID:23932780; NAS PMID:23932780; IEA
- EAF1 (ELL associated factor 1): part of, IDA PMID:22195968; IBA
- ICE1 (interactor of little elongation complex ELL subunit 1): part of, IDA PMID:23932780; NAS PMID:23932780; IBA
- SUPT6H (SPT6 homolog, histone chaperone and transcription elongation factor): part of, IBA
- TTF2 (transcription termination factor 2): part of, TAS PMID:9748214
- CDK9 (cyclin dependent kinase 9): part of, TAS PMID:10866664; IDA PMID:22195968
- MLLT3 (MLLT3 super elongation complex subunit): part of, IDA PMID:22195968; IDA PMID:25417107; IDA PMID:27105114; IBA; 1 more
- EAF2 (ELL associated factor 2): part of, IDA PMID:22195968; IBA
- ELOF1 (elongation factor 1): part of, IBA
- AFF1 (ALF transcription elongation factor 1): part of, IDA PMID:22195968
- ELL2 (elongation factor for RNA polymerase II 2): part of, IDA PMID:22195968; NAS PMID:23932780; TAS PMID:9108030; IEA; 1 more
- ELL (elongation factor for RNA polymerase II): part of, IDA PMID:22195968; IDA PMID:23932780; NAS PMID:23932780; IEA; 1 more
- ERCC6 (ERCC excision repair 6, chromatin remodeling factor): part of, IDA PMID:9326587

Further genes annotated to more specific terms (29):
AFF3 CCNK CCNT1 CCNT2 CDC73 CDK12 CDK13 CTR9 ELOA ELOA2 ELOB ELOC EPOP LEO1 MMS22L NELFA NELFB NELFCD NELFE PAF1 PEX2 RB1 RTF1 SKIC8 SNW1
SSRP1 SUPT4H1 SUPT5H TONSL
